DMXL2
Homo sapiens, Harmonizome dataset NURSA Protein-Protein Interactions

Dmx-like 2. This gene encodes a protein with 12 WD domains. Proteins with WD domains are involved in many functions including participation in signal transduction pathways. Participation of the encoded protein in regulation of the Notch signaling pathway has been demonstrated in vitro using several human cell lines (PMID:20810660). A gene encoding a similar protein is located on chromosome 5. Multiple transcript variants encoding different isoforms have been found for this gene. [provided by RefSeq, Aug 2011] (NCBI Entrez Gene Database, 23312)

Link: http://www.ncbi.nlm.nih.gov/gene/23312
Set type: interacting protein
Association: protein-protein associations by co-occurrence of proteins in complexes recovered using IP-MS
Measurement: protein complex by immuno-precipitation followed by mass spectrometry

Genes (4):
SHANK1, EPHA4, DGKI, VCPIP1
